Organism: Danio rerio
Source: Alliance of Genome Resources disease annotations
Evidence codes: IEA electronic annotation

Associated genes (1):
- uba5 (ubiquitin-like modifier activating enzyme 5): implicated via orthology, IEA based on UBA5 (Hsa), Uba5 (Dme)

Disease: autosomal recessive spinocerebellar ataxia 24
An autosomal recessive cerebellar ataxia that has material basis in homozygous or compound heterozygous mutation in the UBA5 gene on chromosome 3q22.1.
Identifier: DOID:0111615
Synonyms: SCAR24
Parent terms: is a autosomal recessive cerebellar ataxia
